WSB1 (Homo sapiens): relations recorded in curated interaction databases

WSB1 interacts with ARHGDIB (BioGRID) [PMID 26424695]; ARIH2 (BioGRID) [PMID 31253590]; AXIN1 (BioGRID) [PMID 35530152]; BTRC (BioGRID) [PMID 35530152]; CFTR (IntAct) [PMID 17110338]; CSF3R (BioGRID) [PMID 17001306]; CSNK1A1 (BioGRID) [PMID 35530152]; CUL4A (BioGRID) [PMID 17079684, 36688959]; CUL5 (IntAct/BioGRID/HPRD) [PMID 11384984, 18187417, 21145461, 28514442, 31253590, 33961781]; DCAF15 (BioGRID) [PMID 31452512]; DCUN1D1 (IntAct/BioGRID) [PMID 21145461]; DDB1 (BioGRID) [PMID 17079684]; DIO2 (BIND/BioGRID) [PMID 15965468, 17452445, 25074266]; DSP (BioGRID) [PMID 37689310]; ELOA (HPRD) [PMID 11384984]; ELOB (BioGRID/HPRD) [PMID 11384984, 18187417, 31253590]; ELOC (BioGRID/HPRD) [PMID 11384984, 18187417, 19159283]; FLNA (BioGRID) [PMID 37689310]; GSK3B (IntAct/BioGRID) [PMID 21900206, 35530152]; HIPK2 (IntAct/BioGRID) [PMID 18093972]; LRRK2 (IntAct/BioGRID) [PMID 27273569]; PPP2CA (BioGRID) [PMID 35530152]; RBX1 (HPRD) [PMID 11384984]; RNF7 (BioGRID) [PMID 33961781]; SMAD1 (BIND) [PMID 15761153].
WSB1 interacts with SOCS1 (BioGRID/HPRD) [PMID 11384984, 29991678]; TGFBR1 (BIND) [PMID 15761153]; TRIM25 (BioGRID) [PMID 29117863]; TSFM (HPRD) [PMID 11384984]; UBE2D2 (BioGRID) [PMID 27273569]; UBE2D3 (BioGRID) [PMID 18093972]; VHL (IntAct/BioGRID/HPRD) [PMID 11384984, 32328410, 32814053].
WSB1 is in a complex with CUL5 (CORUM) [PMID 15965468]; ELOB (CORUM) [PMID 15965468]; ELOC (CORUM) [PMID 15965468]; RBX1 (CORUM) [PMID 15965468].